Organism: Homo sapiens
Source: ChEA3 tissue library, retina
Content: genes co-expressed with the factor in samples of this tissue

Co-expressed genes (300):
MINDY3, LAMTOR3, ANKRD46, ZNF10, ZNF189, B3GALNT1, REPS1, ZNF518A, KBTBD7, RSBN1, CASD1, ZBED8, KDM3B, ATXN7L3B, SP4, TMEM168, MIER3, LZIC, RMND5A, ELF2, MICU3, ZNF502, SATB1, PLCH1, KLHL24,
ELMOD2, P2RY1, THAP9, EPM2A, MFSD8, KLHL28, USPL1, ZNF572, TXNDC16, ZBTB41, PNPLA8, C1QTNF3-AMACR, MTURN, MATCAP2, ZNF197, FAM114A2, AASDH, NR2E1, MBOAT2, USP47, HELQ, ZNF214, PCMTD1, RCBTB2, PDIK1L,
KIDINS220, PTAR1, ZSCAN26, HCFC2, RNF144A, LCA5, ACADM, ID4, AKAP7, CSTF2T, AC125232.1, ZBTB44, HFM1, AF186192.5, SSBP2, STOX2, NAP1L3, CRBN, CEP70, MRPL50, ZNF436, DCLK1, SYT11, DCLK2, SRPK2,
TRIM36, SLAIN1, PCM1, ZNF22, THAP12, REV1, EIF4A2, MAPK8, SENP6, LZTFL1, AP4B1, B3GALT2, GTF2IRD2B, DDX6, GRIA2, ZNF25, OSGEPL1, RNF146, ETNK1, MAB21L1, NKAIN2, RSBN1L, ZNF12, GKAP1, PIK3CA,
ZNF662, PTPN4, PPP4R3B, RP11-359E7.3, EPM2AIP1, KLHL7, ABHD17B, RANBP6, CLDN12, KLHL9, MACO1, ZBTB10, PFKM, NELL2, WDR48, STON1, PPM1B, KIAA0232, MED7, DENND11, SOX2, MEGF10, RFX3, ZNF596, CCDC126,
RCHY1, MGAT4A, TOP2B, PIK3R4, KLHDC1, ZNF322, ZBTB6, ELP1, AFTPH, BBS10, ATRNL1, BMAL1, GRB10, HDAC9, ZNF84, KBTBD3, STRBP, EPB41L5, SLC30A9, SMARCA5, AGO4, ZNF518B, WDR35, LYSMD1, ZDHHC13,
PTPRD, GRIA4, TADA1, AGK, SEL1L3, ZFP37, FZD5, MATR3, PEX3, ACVR2A, CLDND1, AZIN1, TMEM170B, FAM184A, KMT5B, NXPH2, PURG, FBXL5, ZNF354C, C2CD5, TBCEL, GPM6A, FBXW7, MOSMO, MTERF2,
OLFM3, NPTX2, STAG1, TRIB2, LINGO2, TSTD2, CAND1, DPY19L2, ZBTB18, IFT74, DOP1A, MAEL, B3GALT1, AMY2B, SAMTOR, ZKSCAN7, METTL14, TRIM24, ZNF32, ADGRL3, ZDHHC21, TMTC4, RBM4B, HEATR5B, INPP5F,
FANCF, CTD-2195M15.1, CTNNB1, CYP7B1, GNPDA2, CCNT2, KBTBD6, LMBRD2, LSM11, C9orf72, SNN, ZNF879, PCDHB7, KIF21A, SPON1, TTLL7, ZBED8L, FAM110B, PPIEL, ZNF140, ZNF737, ZNF248, CRB1, SPAST, FAM220A,
YTHDC1, ZFP62, BEX4, SAXO6, ANGPTL1, CDKN1B, PPM1A, VPS50, NR1D2, ZFP2, IL17RB, PDE4B, TTC21B, PJA2, ATP8A1, TBCCD1, ZFP3, NBEA, THAP2, NWD2, ZMYM2, ARHGAP12, FAM161A, CYP2C8, CEP44,
ZMYND11, DTX4, MED23, PTPRO, LRRN3, CLNS1A, ZMYM5, ZIK1, MAP3K4, ZNF454, SMAP1, PTPRG, PNMA8A, RP11-480N24.4, GATB, PRIMPOL, ARHGEF26, UBXN10, MTMR9, DCLRE1A, ERC2, SWT1, PPM1L, CDK13, CEP15,
TSPYL5, CNTN4, ASTE1, THSD7A, ZNF606, OGA, FRMD4B, AKT3, AASDHPPT, FTOP1, BIVM-ERCC5, CELF2, ZMYM4, SORCS1, RAB28, RP11-213G2.3, VPS45, SENP7, MMUT, TSPYL4, RAD17, FAM8A1, TBC1D12, PRKRA, LRRC49

Transcription factor: MSANTD4 (Myb/SANT DNA binding domain containing 4 with coiled-coils)
